cavity
Homo sapiens, Harmonizome dataset GeneRIF Biological Term Annotations

Set type: biological term
Association: gene-biological term associations from literature-supported statements describing functions of genes
Measurement: association by literature curation

Genes (167):
LEP, EGFR, BPI, ANGPT2, CDH1, CA3, C8G, CXCL12, CXCL8, CTSD, SEC14L2, PMP2, AGER, CRP, KL, RAP1A, HSD3B2, LIF, NTF3, PRL, VHL, PDCD5, CD14, S100A7, CYP2D6,
DEFA1, PXN, PLAU, F2, CXCR2, MUC1, CCR5, NUTM1, HGF, TLR1, FOLH1, TNF, PTGS2, MMP2, CYP2C19, NBN, CYGB, CDKN2A, CD5, TAX1BP1, MIF, XRCC5, TP53, CCNE1, P4HA2,
SCN5A, AICDA, CXCL5, SERPINB4, IL6, LVRN, HAS2, VEGFA, CDK9, BSG, XRCC1, MUC16, GBP1, FGF2, CD1A, FLT3LG, GLRA1, BCL6, TNFRSF6B, GLIPR1, VANGL1, CYP2C8, ERAP1, VDR, GSN,
CDKN1A, TLR2, TMPRSS11E, CD109, DEFA3, GGCT, TMSB10, SLC19A1, TNFSF10, CYP2C9, ATP7A, AURKA, MTOR, AKT1, NME1, PRDX4, ATP5F1A, NEIL2, HSD17B4, TRPM1, PIN1, NAGPA, TMPRSS11B, RLBP1, FGF7,
PTGDS, CES1, FKBP14, CTSB, ALB, PF4, MKI67, XRCC3, FOXM1, CYP19A1, CDKN1B, CCN2, PNLIP, VTN, B2M, PLAUR, CD209, MPO, CTSG, NOTCH3, CEP55, GSTP1, LCN1, ALOX15, TP73,
CTNNB1, KLF3, TNFRSF1A, TNFRSF10B, KCNA1, ANGPTL1, SOX2, DHFR, FKBP1A, IFNG, CHRM2, IL18, BPIFB1, TRPM8, TLR4, SAA1, CCL2, MIR218-1, CCND1, CAMP, SLC25A4, TLR6, PTEN, NID2, MAOB,
CA2, JAG1, CDK2AP1, CXCL6, CA9, POSTN, CCT2, BPIFA2, CCL5, SLC25A32, HOXA9, NEIL1, PLA2G1B, TMSB4X, KCNH2, IL16, NGF
